Organism: Homo sapiens
Source: Rat Genome Database disease ontology annotations
Evidence codes: IAGP association of genotype and phenotype

Genes annotated directly (1):
- PSMB10 (proteasome 20S subunit beta 10): IAGP from ClinVar; IAGP from OMIM; IAGP from ClinVar PMID:25741868

Disease: proteosome-associated autoinflammatory syndrome 5
A proteasome-associated autoinflammatory syndrome that is characterized by recurrent, polymorphic disseminated cutaneous rash with annular lesions, non-specific lymphocytic infiltration, fever, failure to thrive, persistent hepatosplenomegaly, emaciated face, long slender fingers, levated acute-phase reactants and microcytic anemia and that has material basis in homozygous mutation in the PSMB10 gene on chromosome 16q22.
Identifier: DOID:0060919
Synonyms: PRAAS5; PROTEASOME-ASSOCIATED AUTOINFLAMMATORY SYNDROME 5
Parent terms: is a autosomal recessive disease; is a proteasome-associated autoinflammatory syndrome
